# zinc ion import across plasma membrane

Organism: Schizosaccharomyces pombe
Source: Gene Ontology annotations
Aspect: biological process
Evidence codes: IDA direct assay; IMP mutant phenotype; ISO sequence orthology

The directed movement of zinc(2+) ions from outside of a cell, across the plasma membrane and into the cytosol.

Genes annotated directly (2):
- fet4 (iron/zinc ion transporter): involved in, ISO
- zrt1 (high-affinity Zn(2+) transporter Zrt1): involved in, IMP PMID:18637840; IDA PMID:29529046

Identifier: GO:0071578
Synonyms: zinc II ion plasma membrane import; zinc II ion transmembrane import; zinc import; zinc ion import into cell; zinc uptake
Parent terms: is a zinc ion transmembrane transport; is a inorganic cation import across plasma membrane
